# fatty acid synthase complex

Organism: Gallus gallus
Source: Gene Ontology annotations
Aspect: cellular component
Evidence codes: IEA electronic annotation

A multienzyme complex that catalyses the synthesis of fatty acids from acetyl CoA.

Genes annotated directly (1):
- FASN (fatty acid synthase): part of, IEA

Identifier: GO:0005835
Synonyms: cytosolic FAS complex; cytosolic fatty acid synthase complex; cytosolic type I FAS complex; cytosolic type I fatty acid synthase complex; FAS complex; fatty acid synthetase complex
Parent terms: is a intracellular protein-containing complex; is a catalytic complex
